Organism: Homo sapiens
Source: ChEA3, ENCODE ChIP-seq library
Content: genes bound by the factor in one ENCODE ChIP-seq experiment

Putative targets (1945):
AAAS, AADAT, AAMP, AANAT, AARS2, ABCA15P, ABCA17P, ABCA2, ABCB7, ABCC10, ABCD2, ABCD4, ABHD1, ABHD12, ABHD5, ABLIM3, ABR, ACAD8, ACAT1, ACBD6, ACBD7, ACCS, ACER2, ACKR3, ACOT11,
ACOT13, ACOT4, ACP2, ACTA2, ACYP2, ADAM17, ADAM19, ADAM30, ADAM32, ADAMTS1, ADAP1, ADCYAP1, ADORA2B, ADPRS, ADSL, AFF1, AGAP2-AS1, AGFG1, AGO1, AHCY, AIF1L, AJUBA, AK3, AKAP1, AKAP12,
ALCAM, ALDH5A1, ALDH6A1, ALDH7A1, ALG10, ALG13, ALG5, ALKBH2, ALKBH3, ALKBH5, ALOXE3, ALPL, ALX4, AMFR, ANAPC7, ANGPTL2, ANKFY1, ANKH, ANKIB1, ANKRD2, ANKRD20A5P, ANKRD44, ANKRD46, ANKRD52, ANKRD6,
ANKRD63, ANKS6, ANO3, ANO6, ANP32B, ANTXR1, ANXA2P2, ANXA7, AP2A2, AP4E1, APBA3, APBB1, APBB2, API5, APOBEC3C, APOBEC3F, AQR, ARB2A, ARF4, ARF6, ARFGEF2, ARG2, ARHGDIA, ARIH1, ARL4A,
ARL6IP6, ARL8B, ARMC10, ARMC12, ARMC5, ARPC3, ARPP19, ARSA, ARSK, ARV1, ASAP3, ASB6, ASB8, ASF1A, ASNS, ATAD1, ATAD2B, ATE1, ATG16L1, ATG16L2, ATG7, ATM, ATN1, ATP10D, ATP1A1,
ATP5ME, ATP6V0B, ATP6V0E2, ATP6V1D, ATP6V1G2, ATP7A, ATP9B, ATR, ATXN7L1, AURKAIP1, AXIN1, B3GLCT, B4GALNT1, BACE1, BACE2, BACH2, BAG1, BAK1, BANK1, BARX2, BATF2, BBS10, BBS5, BCAR3, BCAS4,
BCAT2, BCL2L1, BCL2L13, BCR, BCRP2, BDH2, BECN1, BEND3, BHLHE41, BICRA, BIRC2, BIRC3, BLM, BLOC1S2, BMPER, BNIP1, BNIP3L, BOD1, BOD1L1, BOLA3, BOLA3-DT, BOLL, BORCS5, BPGM, BRD7,
BRF2, BRIX1, BRMS1, BTBD18, BTC, C1QBP, C1QL4, C1RL, C1S, C2CD3, C2CD4A, CAB39, CAB39L, CACNG7, CAD, CADM1, CAGE1, CALB2, CALCOCO2, CALHM5, CAMK2D, CAMK4, CAMLG, CAPN1, CARS1,
CARS2, CASK, CASP10, CASP2, CASP3, CASP7, CASTOR3P, CATSPER4, CATSPERD, CATSPERG, CATSPERT, CAV1, CBLC, CBLN2, CBR4, CBS, CCBE1, CCDC14, CCDC142, CCDC144BP, CCDC144NL, CCDC149, CCDC163, CCDC59, CCDC6,
CCDC69, CCDC7, CCDC83, CCDC88A, CCND1, CCNJ, CCNT1, CCNYL1, CCPG1, CCT2, CCZ1, CCZ1B, CD274, CD80, CD82, CD8A, CDADC1, CDC123, CDC37, CDC37L1, CDC42SE1, CDC73, CDCA8, CDH11, CDK11A,
CDK11B, CDK17, CDKN2A, CDKN2B-AS1, CDKN2C, CDS2, CEBPA, CELF1, CENPA, CENPF, CEP104, CEP112, CEP120, CEP135, CEP192, CEP20, CEP57L1, CERCAM, CES3, CETN4P, CFAP46, CFAP58, CGB1, CGB2, CGRRF1,
CHAC2, CHCHD5, CHD1L, CHD2, CHD9, CHEK2, CHGB, CHMP5, CHN1, CIAO3, CIB2, CIDEA, CILK1, CITED2, CKAP5, CLDN1, CLGN, CLIP3, CLNS1A, CLOCK, CLTB, CLTC, CLU, CLUHP3, CLUL1,
CMPK1, CNIH1, CNNM1, CNNM3, COA3, COBLL1, COG2, COG6, COG8, COIL, COL12A1, COL16A1, COL21A1, COL6A2, COL6A4P1, COL8A2, COMMD2, COMMD6, COMMD8, COMTD1, COPS4, COQ10A, COQ10B, COQ2, COX15,
COXFA4L2, CPE, CPEB3, CPLANE2, CPNE2, CPNE3, CPNE4, CPSF1, CPSF4, CPT1B, CRACR2A, CRBN, CREB3L4, CREG2, CREM, CRLF3, CRTC3, CRYBB2P1, CSPP1, CSRNP2, CSRNP3, CSTF2, CSTF3, CT62, CTNNA2,
CTPS1, CTR9, CUL5, CUTC, CUX1, CX3CL1, CXCL2, CXCL3, CYB561D1, CYB5A, CYB5B, CYP4V2, CYP51A1, CYP7B1, CYRIB, DAB1, DAB2, DAGLA, DAPK3, DAZAP2, DCAF10, DCLRE1B, DCP1B, DCTN1, DDAH2,
DDOST, DDX19B, DDX46, DDX47, DDX52, DDX6, DECR1, DEF6, DEF8, DENND2C, DENND4B, DENR, DET1, DFFB, DGAT1, DGAT2, DGKH, DHRS13, DHRS7, DHX34, DHX8, DIP2B, DIRC3, DLC1, DLG3,
DMAC2, DMAP1, DMC1, DNAH11, DNAJC11, DNASE1L2, DNLZ, DNM1, DNMT3A, DNMT3B, DOC2GP, DOCK6, DOP1A, DPEP3, DPF1, DPH2, DPH7, DPP8, DPP9, DPY19L1, DPYSL3, DRAM1, DRC2, DRG1, DTD1,
DTWD2, DUSP11, DUSP12, DUSP18, DYNC2H1, DYNLL1, DYNLT2, DYNLT5, EAPP, EARS2, ECE2, ECHDC2, ECI1, ECSIT, EDAR, EDN1, EEA1, EEF1A2, EEF1AKMT2, EFHD1, EHD1, EHD2, EHD3, EI24, EID2,
EID2B, EIF1B, EIF2B4, EIF2D, EIF3G, EIF4EBP3, EIF5B, ELL, ELMOD1, ELOVL7, EMC9, EMID1, EML5, EMP2, ENDOG, ENOSF1, ENOX1, ENPP4, ENTPD4, EOMES, EP300, EP400, EPB41L2, EPRS1, ERAL1,
ERCC5, ERCC6L2-AS1, ERICH6, ERLIN2, ERMN, ERMP1, ERO1B, ERP29, ESR1, EXD1, EXD3, EXOC6B, EXOG, EXOSC1, EXOSC6, EXPH5, EXT2, EXTL3, F10, F2R, F5, FABP5, FADS1, FADS2, FAF1,
FAF2, FAM131C, FAM133B, FAM161B, FAM162A, FAM171A2, FAM171B, FAM199X, FAM225A, FAM225B, FAM24B, FAM3C, FAM43A, FAM50B, FAM66B, FAM66C, FAM66D, FAM8A1, FANCI, FANCL, FASN, FASTKD5, FBLN1, FBXL13, FBXL7,
FBXO34, FBXO4, FBXO42, FBXO43, FBXO46, FBXO47, FBXO6, FBXO7, FBXO9, FBXW5, FCHO2, FCHSD1, FEM1B, FGD6, FGF7, FGF8, FGFBP2, FGFR4, FIBP, FITM2, FLNB, FLRT3, FLT3LG, FMNL2, FNTB,
FOXA3, FOXM1, FOXN2, FRA10AC1, FRG1, FRMD4B, FRMD6-AS1, FRS3, FRY, FSD1L, FTO, FTSJ3, FUCA1, FUT4, FUZ, FXN, FXR1, FXR2, FYN, FYTTD1, FZD8, GAA, GAB1, GABPB2, GADD45G,
GALNT11, GALNT14, GALNT16, GALNT4, GAPVD1, GATA6, GATAD1, GBA1LP, GCHFR, GDE1, GDF15, GDF6, GDPD1, GEM, GEMIN4, GEMIN7, GFM1, GGA2, GGACT, GGH, GGNBP1, GGT7, GHITM, GJC3, GLB1L3,
GLIPR1L2, GLIS3, GLOD4, GLTP, GLUD2, GMPS, GNAS, GNPDA2, GOLGB1, GOLIM4, GOLM1, GOLPH3L, GOSR1, GOT2, GPATCH2, GPBP1, GPCPD1, GPHA2, GPKOW, GPR156, GPR160, GPR37L1, GPR39, GPSM2, GRAMD1C,
GREB1L, GRIA4, GRIK4, GRK2, GRK4, GRPR, GSDMD, GSTA4, GSTM3, GSTM4, GSTP1, GSTT1, GSTZ1, GTF2F1, GTF2H2C, GTF2H2C_2, GTF2I, GTF3C3, GTPBP10, GTPBP4, GUCY1B1, GUK1, GUSBP1, GUSBP4, GYG2P1,
GYS1, H1-1, H1-4, H1-5, H3C2, H3P6, H4C13, H4C4, HAAO, HACL1, HACL2, HADHA, HADHB, HARS1, HARS2, HAUS6, HAUS7, HBQ1, HCG11, HCG25, HDDC3, HEATR5A, HEBP2, HECTD2, HECW2,
HERC3, HEXB, HEXIM2, HGF, HIBADH, HIBCH, HIC1, HIF1AN, HINT1, HINT3, HIVEP2, HLA-H, HLCS, HM13, HMGB3P1, HMGN3, HMGN4, HMOX1, HMSD, HNRNPA2B1, HNRNPUL1, HOMER3, HOOK2, HOXC10, HPD,
HPS3, HS1BP3, HS3ST3B1, HSBP1L1, HSD17B6, HSD3B7, HSPA2, HSPA4L, HSPH1, HTR1E, HTR7, HTT-AS, HYAL3, HYCC2, HYKK, HYOU1, IARS1, IBA57, ID2, IDH3G, IER2, IER3IP1, IER5L, IFFO1, IFI27L2,
IFI35, IFRD2, IFT38, IFT46, IGBP1, IGF1, IGF1R, IL1RAP, IL6R, IL6ST, ILK, IMPDH2, INCENP, INKA2, INO80D, INPP4B, INPP5F, INSYN2B, INTS1, INTS3, INTS9, IPO9, IQGAP2, IRAG1-AS1, IRAK2,
IRAK4, IRF1, IRF9, ISL1, ISM1, ISOC1, ITGA1, ITGAV, ITGB3, ITPK1, ITPRIPL2, IWS1, IZUMO4, JADE1, JADE2, JAGN1, JAK2, JAZF1, JDP2, JMY, KAT2B, KAT5, KAT6B, KATNA1, KCNC1,
KCNF1, KCNJ11, KCNJ6, KCNS1, KCNT1, KCTD12, KCTD18, KCTD19, KDELR1, KDM1A, KDM3B, KDM4A, KHDC4, KHK, KIAA0040, KIAA1328, KIF20B, KIF21A, KIF26B, KIF27, KIF5A, KIF9, KIF9-AS1, KIFAP3, KIFBP,
KIFC3, KITLG, KLHDC9, KLHL18, KLHL27, KMT2E, KMT2E-AS1, KRI1, KRIT1, KRR1, KRT15, KRTCAP2, KRTCAP3, KY, LAMA2, LAMB2, LAMC3, LAMTOR5, LANCL1, LANCL2, LASP1, LBX2, LCMT1, LCN10, LDAF1,
LENG1, LIMA1, LIN7B, LIN7C, LIN9, LINC00240, LINC00254, LINC00460, LITAF, LIX1, LMBR1L, LMBRD1, LMNB1, LMO1, LMOD1, LOH12CR2, LPGAT1, LPIN1, LPIN3, LRIF1, LRRC36, LRRC42, LRRC47, LRRC4C, LRRC59,
LRRC71, LRRC8C-DT, LRRK2, LRRN4CL, LRRTM3, LRWD1, LSM10, LSM11, LTBR, LUC7L2, LUZP1, LXN, LYPD6, LYRM2, MALAT1, MALL, MAML2, MAMLD1, MAN2A1, MAN2C1, MAP3K12, MAP3K15, MAP3K20, MAP4K5, MAP7,
MAPK14, MAPK1IP1L, MAPKBP1, MAPT, MARCHF7, MARVELD2, MAST1, MASTL, MAT2B, MATK, MAU2, MB, MBD2, MBLAC1, MCFD2, MCM3, MCM3AP-AS1, MCM6, MCM8, MDC1, MDM2, MDP1, MEAF6, MED12L, MED17,
MED23, MED25, MED28, MED4, MELTF-AS1, MEST, MESTIT1, METAP1, METTL14, METTL2A, METTL2B, MFSD11, MICAL1, MICAL3, MICU2, MICU3, MIEN1, MIF4GD, MINDY2, MIPEP, MIR100HG, MIR1281, MIR130A, MIR1322, MIR152,
MIR155HG, MIR197, MIR22, MIR2277, MIR22HG, MIR3188, MIR3191, MIR330, MIR3928, MIR3939, MIR4322, MIR449C, MIR4521, MIR4683, MIR614, MIR636, MIS18BP1, MKKS, MKNK2, MKX, MLLT11, MLLT3, MMAA, MME, MMP10,
MNAT1, MND1, MNMIP1, MNT, MOB1B, MOB2, MOB3A, MOB3B, MOGS, MON1B, MORF4L2, MOV10, MREG, MRGPRF, MRM1, MRM3, MRPL12, MRPL19, MRPL34, MRPL38, MRPL39, MRPL58, MRPS2, MRPS33, MS4A15,
MSANTD4, MSL1, MT1DP, MTARC1, MTCH2, MTDH, MTERF1, MTFMT, MTFP1, MTHFD1L, MTIF2, MTMR6, MTMR9, MTX2, MUS81, MYBL1, MYCBPAP, MYH10, MYH7B, MYO18A, MYO1D, MYO9A, MYSM1, MZT2B, N4BP1,
N4BP2, NAA20, NAA40, NAA80, NABP2, NADK2, NAE1, NAPB, NAT10, NBEA, NBL1, NBN, NBPF10, NCBP2, NCEH1, NCKAP1, NCKIPSD, NCOA3, NCOA4, NCOA5, NCOR1, NCSTN, NDC1, NDST3, NDUFA7,
NDUFAB1, NDUFAF4, NDUFB11, NDUFB3, NDUFB7, NDUFV1, NECAP2, NEDD4, NEGR1, NEK4, NEK5, NELFA, NEURL2, NEURL3, NFASC, NFE2, NFKBIA, NFKBIB, NFKBIL1, NFS1, NFU1, NHEJ1, NHLRC1, NIBAN1, NIBAN2,
NID1, NIP7, NIPSNAP2, NKIRAS1, NKTR, NLE1, NLRX1, NMT2, NMUR1, NOB1, NOC3L, NOCT, NOD1, NOL11, NOL7, NOL9, NOM1, NOP10, NOP14, NOTUM, NOXA1, NPPC, NPR1, NPY1R, NR2C1,
NR4A3, NRF1, NRG2, NRIP2, NSG2, NSMCE1, NSMCE4A, NSUN6, NTHL1, NTRK2, NUCB1, NUDT17, NUDT22, NUMB, NUP155, NUP160, NUP205, NUP43, NUS1, NXPH3, OAT, OCRL, ODAD1, ODAD3, ODAD4,
OMA1, OPA1, OR2L13, OSBPL10, OSBPL3, OSBPL7, OSGEPL1, OSTF1, OTUD3, OTUD7B, OVCA2, OXTR, P2RX4, P4HA1, P4HTM, PAFAH2, PAICS, PAIP2, PAK1, PAK6, PALM3, PARL, PARM1, PARP1, PARP14,
PARP3, PARP4, PARVA, PBLD, PCCB, PCDH15, PCDHAC1, PCDHB10, PCDHB13, PCDHB18P, PCDHB2, PCDHB5, PCDHB7, PCDHGA11, PCDHGA12, PCDHGA2, PCDHGB7, PCGF6, PCNA, PCNX1, PCP4, PCSK5, PDAP1, PDCD11, PDCL3,
PDE3B, PDE4A, PDE4DIP, PDGFD, PDLIM1, PDLIM7, PDRG1, PDS5A, PDS5B, PDSS2, PDZD9, PEG10, PELI1, PELI2, PEMT, PES1, PEX1, PF4V1, PFDN4, PFDN5, PGD, PHAX, PHKG1, PHLDA1, PIERCE2,
PIGC, PIGF, PIGH, PIGO, PIGW, PIH1D1, PIH1D2, PIK3IP1, PIN1, PINK1, PIP4P2, PIP5K1C, PIR, PKD2L2, PKN2, PKN3, PKNOX2, PLA2G3, PLEKHA8P1, PLEKHJ1, PLPP6, PLPPR4, PLXNB3, PMM1, PMPCB,
PMS2P3, PNPLA4, PODNL1, POFUT1, POFUT2, POFUT3, POLDIP3, POLE3, POLH, POLM, POLR1F, POLR2C, POLR2D, POLR2H, POLR2J3, POLR2J4, POLR3B, POLR3E, POLR3GL, POMT2, POU2F1, PPA2, PPAT, PPIF, PPIH,
PPM1F, PPM1K, PPM1N, PPP1CA, PPP1CB, PPP1R14A, PPP1R37, PPP1R9A, PPP2CB, PPP4R2, PPP6C, PPT1, PRAME, PRDM1, PRDX3, PRDX5, PRECSIT, PRELP, PRICKLE2, PRIM1, PRKAG1, PRKCA, PRKCG, PRKCQ, PRKRA,
PRMT7, PRPF18, PRPF40B, PRPF6, PRR14, PRR16, PRRC2C, PRSS30P, PRSS50, PRTFDC1, PSAT1, PSMA1, PSMB5, PSMC3IP, PSMD14, PSMD5, PSMD6, PSMD8, PSMG2, PTGER1, PTGES3, PTGS2, PTK2, PTP4A2, PTPN1,
PTPN13, PTPN18, PTPRK, PTPRU, PUS7L, PXDC1, PXYLP1, PYGO2, PYROXD1, QDPR, QRFP, QRICH1, QSOX1, R3HCC1, RAB11A, RAB11FIP2, RAB14, RAB18, RAB1A, RAB24, RAB2B, RAB6A, RABGGTA, RAD1, RAD21-AS1,
RAD51C, RAD51D, RALGAPA1, RAPGEF3, RARS1, RASGEF1C, RASGRP1, RBBP6, RBM10, RBM17, RBM19, RBM34, RBM45, RBM47, RBM48, RBPJ, RBPJL, RCAN2, RCBTB2, RCHY1, RDH10, REEP5, REL, REPS1, RERG,
RETREG2, REXO2, RFC2, RFESD, RFFL, RFK, RFT1, RGMB, RGPD8, RGS20, RGS9, RHBDD2, RHOC, RHOJ, RHOT1, RHOT2, RIDA, RIMS1, RINT1, RIPOR1, RMDN1, RNASE8, RNASEH2A, RND3, RNF123,
RNF135, RNF141, RNF146, RNF150, RNF152, RNF185, RNF216, RNF216P1, RNF217-AS1, RNF224, RNF39, RNF7, RNLS, ROM1, ROMO1, ROR1, RORA, RP9P, RPGR, RPIA, RPL10A, RPL11, RPL24, RPL26, RPL26L1,
RPL27A, RPL3, RPL36, RPL36A, RPL36A-HNRNPH2, RPL36AL, RPL38, RPL5, RPL7L1, RPLP0, RPP14, RPP40, RPRD2, RPS15, RPS16, RPS20, RPS3A, RPS4X, RRP1, RRP8, RRS1, RSAD1, RSBN1, RSBN1L, RSF1,
RSL24D1, RSPH1, RSPH3, RSPO2, RTN3, RTN4R, RUBCN, RUFY2, RUFY4, RUNX1T1, RUSC2, RWDD3, RWDD4, SAAL1, SAE1, SAMD11, SAMHD1, SARAF, SCAF11, SCAF8, SCAMP1, SCAP, SCARA5, SCD5, SCG2,
SCN2A, SCN3A, SCO1, SCO2, SCRN2, SDC1, SDC2, SDHAP3, SDHC, SEC14L1, SEC62, SELENOV, SELL, SEMA3C, SEMA3G, SEPTIN2, SEPTIN7P2, SERGEF, SERPINI1, SERTAD2, SETBP1, SETD1A, SETD7, SETDB1, SF1,
SF3A3, SFI1, SGCD, SGCE, SGCZ, SGK1, SGPL1, SGSM3, SGTA, SH3BGRL3, SH3GL1, SH3GLB1, SH3PXD2A, SHOC2, SHPK, SHTN1, SIKE1, SIRT4, SKA3, SKIL, SLAIN2, SLC14A2, SLC16A1, SLC16A14, SLC16A9,
SLC17A9, SLC19A1, SLC19A2, SLC22A17, SLC25A15, SLC25A18, SLC25A22, SLC25A38, SLC25A4, SLC25A44, SLC25A48, SLC25A5-AS1, SLC25A51, SLC26A6, SLC27A2, SLC2A10, SLC2A11, SLC2A8, SLC30A5, SLC31A2, SLC35A1, SLC35B1, SLC35B2, SLC35B4, SLC35G2,
SLC36A1, SLC37A2, SLC37A4, SLC38A11, SLC38A4, SLC39A1, SLC39A3, SLC44A3, SLC48A1, SLC50A1, SLC5A10, SLC60A2, SLC61A1, SLC66A3, SLC67A2, SLC6A15, SLC6A17, SLC7A11, SLC7A6OS, SLC9A5, SLIT3, SMAGP, SMARCC2, SMARCD1, SMPD2,
SMPDL3B, SMTNL2, SNAI1, SNAI3-AS1, SNAPC5, SNAPIN, SNAR-G1, SNAR-G2, SNHG11, SNHG12, SNHG20, SNHG7, SNORA17A, SNORA52, SNORD111B, SNORD1C, SNORD50A, SNPH, SNRNP40, SNRPD1, SNRPE, SNW1, SNX13, SNX17, SNX19,
SNX7, SOAT1, SOCS2, SOCS5, SORL1, SOS1, SOX13, SPAST, SPATA20, SPATA2L, SPATA7, SPATS2L, SPECC1, SPECC1L, SPEF1, SPEF2, SPG11, SPINK2, SPOCD1, SPOCK1, SPRYD4, SPRYD7, SREK1IP1, SRF, SRGAP1,
SRGAP3, SRM, SRP14, SRRM3, SRRT, SRSF10, SRSF3, SRSF4, SRSF9, SRXN1, ST20, ST6GALNAC2, ST7, STAG1, STAG2, STAM2, STAMBPL1, STARD10, STARD3, STARD7, STAT1, STEAP1, STEAP1B, STEAP2, STIP1,
STOML1, STX16, STX16-NPEPL1, STX3, STX8, STXBP3, STYK1, SUCLA2, SUGT1P3, SULF2, SV2B, SVIP, SWAP70, SYCE3, SYPL1, SYS1, SYT11, TAB1, TADA1, TAF12, TAF13, TAF1C, TAFA2, TALDO1, TAMM41,
TARBP2, TARS2, TBC1D14, TBC1D19, TBC1D20, TBC1D25, TBPL1, TBPL2, TBX1, TCHP, TCN2, TCTN3, TDG, TDRD7, TEKT2, TEN1, TEN1-CDK3, TENT5A, TESK2, TEX22, TEX261, TFIP11, TFPI2, TGFBI, TGFBR2,
TGOLN2, THAP2, THAP6, THAP8, THOC2, THUMPD1, THYN1, TIGD4, TIMCC, TIMM8B, TIPARP-AS1, TIPRL, TK1, TLCD1, TLCD5, TLE3, TLL2, TLR1, TLR10, TLR6, TM2D3, TM7SF3, TMBIM1, TMC5, TMC7,
TMED1, TMED3, TMED8, TMEM106A, TMEM106C, TMEM107, TMEM11, TMEM120A, TMEM128, TMEM134, TMEM150A, TMEM179B, TMEM18, TMEM184A, TMEM205, TMEM219, TMEM221, TMEM222, TMEM242, TMEM255B, TMEM272, TMEM39A, TMEM44, TMEM51, TMEM65,
TMF1, TMOD3, TMOD4, TMT1B, TMTC2, TMX4, TNFRSF14, TNFRSF19, TNFRSF21, TNS1, TNS3, TOM1, TOM1L1, TOMM20L, TOMM22, TOMM34, TOMM6, TOR1AIP2, TOR2A, TOX4, TP53I11, TPCN1, TPD52L1, TPGS2, TPH2,
TPPP3, TPST1, TPTE2P1, TRA2B, TRAF1, TRAF6, TRAM1, TRAM1L1, TRAPPC11, TRAPPC5, TRAPPC6B, TRHDE, TRIB1, TRIB3, TRIM41, TRIM47, TRIM59, TRIM61, TRMT2A, TRMT6, TRO, TRPC4AP, TRPT1, TSC2, TSC22D3,
TSEN2, TSFM, TSLIG3C, TSPAN6, TSSK3, TSSK6, TSTD2, TTC33, TTC4, TTC5, TTC7B, TTLL4, TTPAL, TUBB2A, TUBE1, TUBG1, TUBGCP5, TUFM, TWSG1, TXNRD1, TYSND1, U2AF1, UBA6, UBAC1, UBAC2,
UBAP2, UBASH3B, UBE2D1, UBE2E1, UBE2L6, UBE2N, UBE2O, UBE2Q2P1, UBE2Z, UBE3D, UBFD1, UBL7, UBOX5, UBR3, UBR7, UBXN2B, UCHL5, UFL1, ULBP1, ULK3, UNC13B, UNC5B, UNC79, UQCRC1, UQCRH,
USP15, USP2, USP4, USP5, USPL1, UTP25, UTP6, VAMP1, VCF1, VCF2, VGLL2, VIM, VIRMA, VPS13A, VPS13C, VPS13D, VPS25, VPS37D, VPS4A, VPS8, VTI1A, WASL, WDFY2, WDFY3-AS2, WDR27,
WDR33, WDR41, WDR5B, WDR7, WDR70, WFDC10A, WIF1, WIPF2, WLS, WRAP73, WRNIP1, WSCD2, XKR5, XRN2, XTBD1, XYLB, YDJC, YEATS4, YKT6, YME1L1, YTHDC1, YTHDC2, YTHDF2, ZBBX, ZBED11,
ZBTB33, ZBTB45, ZBTB47, ZBTB8A, ZC2HC1A, ZC3H10, ZC3H12D, ZC3H13, ZC3H6, ZC3H7A, ZC3H7B, ZC4H2, ZCCHC4, ZCCHC8, ZCCHC9, ZDHHC3, ZDHHC5, ZDHHC6, ZDHHC7, ZEB2, ZFAND4, ZFC3H1, ZFP36L1, ZFP62, ZFYVE19,
ZKSCAN7, ZKSCAN8, ZNF114, ZNF133, ZNF140, ZNF148, ZNF174, ZNF180, ZNF197, ZNF212, ZNF219, ZNF22, ZNF221, ZNF25, ZNF251, ZNF266, ZNF268, ZNF280C, ZNF282, ZNF337, ZNF341, ZNF354A, ZNF354B, ZNF384, ZNF385A,
ZNF398, ZNF419, ZNF425, ZNF433, ZNF497, ZNF502, ZNF525, ZNF548, ZNF554, ZNF555, ZNF585A, ZNF589, ZNF593, ZNF594, ZNF600, ZNF607, ZNF611, ZNF621, ZNF627, ZNF670, ZNF670-ZNF695, ZNF674, ZNF677, ZNF691, ZNF697,
ZNF702P, ZNF746, ZNF75D, ZNF761, ZNF765, ZNF767P, ZNF781, ZNF783, ZNF786, ZNF789, ZNF805, ZNF814, ZNF83, ZNF841, ZNF860, ZNF878, ZNF883, ZRANB2, ZSCAN12, ZSCAN21

Experiment (factor, cell type, genome): CTCF BJ HG19
